Phenotype: abnormal cell cycle arrest in mitotic M phase
Species: Schizosaccharomyces pombe
Database: PomBase single-locus phenotype annotations
Description: A cellular process phenotype in which progression through the mitotic cell cycle is arrested in M phase under conditions where arrest does not normally occur.
Identifier: FYPO:0000608
Synonyms: abnormal cell cycle arrest in M phase during mitotic cell cycle; abnormal cell cycle arrest in mitotic M phase during vegetative growth; abnormal mitotic cell cycle arrest in M phase; abnormal mitotic nuclear division arrest; mitotic cell cycle arrest in M-phase
Parent terms: is a abnormally arrested mitotic cell cycle progression; is a abnormal mitotic M phase progression; is a regulation phenotype during vegetative growth
Child terms with annotated genes: abnormal cell cycle arrest in mitotic anaphase (5); abnormal cell cycle arrest in mitotic metaphase (33); abnormal cell cycle arrest in mitotic telophase (2); inviable elongated mononucleate aseptate cell with cell cycle arrest in mitotic M phase (4); abnormal cell cycle arrest in mitotic prophase (1); inviable elongated cell with mitotic G2/M transition delay and cell cycle arrest in M phase (2); abnormal cell cycle arrest in mitotic M phase with abnormal spindle (1)

Genes whose perturbation gives this phenotype (18):
- dhp1 (5'-3' exoribonuclease Dhp1): dhp1delta867-991 (partial_amino_acid_deletion, Not assayed or wild type, microscopy) PMID:11238999
- suc1 (cyclin-dependent protein kinase regulatory subunit Suc1): suc1delta (deletion, microscopy) PMID:2665944
- nda3 (beta-1 tubulin): nda3-KM311 (amino_acid_mutation, Not assayed or wild type, microscopy) PMID:2665944; nda3-KM311 (amino_acid_mutation, Not assayed or wild type, microscopy) PMID:18362178; nda3-KM311 (amino_acid_mutation, Not assayed or wild type, microscopy) PMID:24173154; 3 more
- mcm2 (MCM DNA helicase complex subunit Mcm2): cdc19-P1 (amino_acid_mutation, Not assayed or wild type, Other) PMID:6943408
- cdc31 (centrin): cdc31-E147K (amino_acid_mutation, Knockdown, cell growth assay) PMID:12857865
- oca2 (serine/threonine protein kinase Oca2): oca2+ (wild_type, Overexpression, microscopy) PMID:12237855
- hus5 (small ubiquitin-like modifier-conjugating enzyme Hus5): hus5delta (deletion, microscopy) PMID:7768995
- alp4 (gamma tubulin complex GCP2 subunit Alp4): alp4-1891 (unknown, Not assayed or wild type, microscopy) PMID:16611237; NLS-alp4-C(566-784) (fusion_or_chimera, Overexpression, microscopy) PMID:16611237
- mal3 (microtubule-binding protein Mal3): mal3delta (deletion, microscopy) PMID:9348288
- cdc13 (G2/M B-type cyclin Cdc13): cdc13-117 (amino_acid_mutation, Not assayed or wild type, microscopy) PMID:2908246
- pim1 (RCC1 family Ran GEF): pim1-46 (unknown, Not assayed or wild type, microscopy) PMID:1855255
- sds22 (serine/threonine protein phosphatase PP1 regulatory subunit Sds22): sds22-140-6 (partial_amino_acid_deletion, Not assayed or wild type, microscopy) PMID:15335873; sds22delta (deletion, microscopy) PMID:15335873
- psc3 (mitotic cohesin complex non-SMC subunit Psc3): psc3delta (deletion, cell growth assay) PMID:11069892
- nda2 (tubulin alpha 1): nda2-KM52 (unknown, microscopy) PMID:6887244; nda2-KM52 (unknown, Not assayed or wild type, microscopy) PMID:24173154
- cdc17 (ATP-dependent DNA replication ligase Cdc17): cdc17-K42 (amino_acid_mutation, Not assayed or wild type, cell growth assay) PMID:597860
- cdc18 (MCM loader): cdc18-K46 (unknown, Not assayed or wild type, Other) PMID:6943408
- plo1 (Polo kinase Plo1): plo1-D181N (amino_acid_mutation, Overexpression, microscopy) PMID:12615979; plo1-T197V (amino_acid_mutation, Overexpression, microscopy) PMID:12615979; plo1-K69Q (amino_acid_mutation, Overexpression, microscopy) PMID:12615979; 4 more
- sbp1 (Ran GTPase-binding protein Sbp1): sbp1+ (wild_type, Overexpression, microscopy) PMID:10397757

Further genes annotated to more specific terms (35):
- alp7 (kinetochore-associated protein Alp7)
- byr4 (two-component GAP Byr4)
- cdc2 (cyclin-dependent protein kinase Cdk1/Cdc2)
- clp1 (Cdc14 family protein phosphatase Clp1)
- cut2 (securin cut2)
- cut20 (anaphase-promoting complex platform subcomplex scaffold WD repeat subunit Apc4/Cut20)
- cut23 (anaphase-promoting complex TPR lobe subcomplex subunit Apc8)
- cut3 (condensin complex SMC subunit Smc4)
- cut4 (anaphase-promoting complex platform subcomplex scaffold subunit Apc1)
- cut7 (kinesin-5 family plus-end directed microtubule motor, bimC subfamily Cut7)
- cut8 (nuclear proteasome tethering factor Cut8)
- cut9 (anaphase-promoting complex TPR lobe subcomplex subunit Cut9/Apc6)
- dam1 (DASH complex subunit Dam1)
- dis1 (TOG/XMAP215 microtubule plus end tracking polymerase Dis1)
- dis2 (type 1 serine/threonine-protein phosphatase catalytic subunit Dis2)
- dis3 (3'-5' exoribonuclease subunit Dis3)
- dsk2 (ubiquitin domain-containing protein Dsk2)
- eso1 (mitotic cohesin N-acetyltransferase/DNA polymerase eta Eso1 fusion protein)
- fin1 (NIMA-like serine/threonine protein kinase Fin1)
- gtb1 (gamma-tubulin)
- mad2 (mitotic spindle checkpoint protein Mad2)
- mes1 (protein Mes1)
- mis4 (adherin Mis4)
- mph1 (dual-specificity protein kinase Mph1)
- mts4 (proteasome regulatory particle base subunit RPN1)
- mzt1 (putative mitotic spindle organizing protein Mzt1)
- nuc2 (anaphase-promoting complex TPR lobe subcomplex subunit Apc3)
- nuf2 (protein Nuf2)
- pol1 (DNA-directed DNA polymerase alpha catalytic subunit POL1)
- rpn12 (proteasome regulatory particle lid subunit RPN12)
- rpt2 (proteasome regulatory particle base subunit RPT2)
- sec9 (protein transport protein)
- swi6 (heterochromatin (HP1) family chromodomain protein Swi6)
- ubc11 (ubiquitin-conjugating enzyme E2-C Ubc11)
- ubc4 (ubiquitin-conjugating enzyme Ubc4)
